Organism: Mus musculus
Source: miEAA, GO Annotations indirect mature

microRNAs (1):
- mmu-miR-297a-5p

microRNA set: central tolerance induction (GO:0002508)
